# Acute Erythroid Leukemia

Organism: Homo sapiens
Source: miEAA, HMDD precursor

microRNAs (3):
hsa-mir-19a hsa-mir-23a hsa-mir-27a
